FLYWCH2
Homo sapiens, Enrichr library BioPlex 2017

Set type: proteins that physically interact with the named protein or belong to its complex
Resource: http://bioplex.hms.harvard.edu/

Genes (20):
- BAG4 (BAG cochaperone 4)
- BCAT1 (branched chain amino acid transaminase 1)
- BPGM (bisphosphoglycerate mutase)
- GRN (granulin precursor)
- HDAC7 (histone deacetylase 7)
- HSPA8 (heat shock protein family A (Hsp70) member 8)
- HSPBP1 (HSPA (Hsp70) binding protein 1)
- MAPK14 (mitogen-activated protein kinase 14)
- PCDHB11 (protocadherin beta 11)
- PPARG (peroxisome proliferator activated receptor gamma)
- PSMC3 (proteasome 26S subunit, ATPase 3)
- PSME3 (proteasome activator subunit 3)
- RXRB (retinoid X receptor beta)
- SEC13 (SEC13 homolog, nuclear pore and COPII component)
- SELENBP1 (selenium binding protein 1)
- SLX1A (structure-specific endonuclease subunit SLX1A)
- SPATA1 (spermatogenesis associated 1)
- TBC1D22A (TBC1 domain family member 22A)
- TBC1D23 (TBC1 domain family member 23)
- WDR54 (WD repeat domain 54)
